microRNA set: negative regulation of proteasomal protein catabolic process (GO:1901799)
Species: Mus musculus
Database: miEAA, GO Annotations indirect mature

microRNAs (36):
mmu-miR-709, mmu-miR-3089-5p, mmu-miR-449b, mmu-miR-34c-5p, mmu-miR-139-5p, mmu-miR-139-3p, mmu-miR-3110-5p, mmu-miR-3102-5p, mmu-miR-3057-5p, mmu-miR-669c-3p, mmu-miR-425-5p, mmu-miR-34a-5p, mmu-miR-1199-5p, mmu-miR-1897-5p, mmu-miR-467f, mmu-miR-449a-5p, mmu-miR-298-5p, mmu-miR-216c-5p, mmu-miR-34b-5p, mmu-miR-1195, mmu-miR-212-3p, mmu-miR-129-5p, mmu-miR-5107-5p, mmu-miR-466q, mmu-miR-759,
mmu-miR-665-3p, mmu-miR-692, mmu-miR-5125, mmu-miR-377-3p, mmu-miR-672-3p, mmu-miR-466f-3p, mmu-miR-132-3p, mmu-miR-804, mmu-miR-323-5p, mmu-miR-5135, mmu-miR-449c-5p
